Deep palmar crease
Homo sapiens, Human Phenotype Ontology gene annotations

Excessively deep creases of the palm.

Identifier: HP:0006191
Synonyms: Deep palm line; Deep palmar creases
Parent terms: is a Abnormal palmar crease morphology

Genes with this phenotype in their diseases (34):
- MTOR (mechanistic target of rapamycin kinase): macrocephaly-intellectual disability-neurodevelopmental disorder-small thorax syndrome (OMIM:616638, 3/3)
- WDR83OS (WD repeat domain 83 opposite strand): neurodevelopmental disorder with variable familial hypercholanemia (OMIM:621016, 1/14)
- KCNH1 (potassium voltage-gated channel subfamily H member 1): Zimmermann-Laband syndrome (ORPHA:3473, very rare)
- ATP6V0A2 (ATPase H+ transporting V0 subunit a2): Wrinkly skin syndrome (ORPHA:2834, very frequent); wrinkly skin syndrome (OMIM:278250)
- VPS33A (VPS33A core subunit of CORVET and HOPS complexes): Mucopolysaccharidosis-like syndrome with congenital heart defects and hematopoietic disorders (ORPHA:505248, occasional)
- DPYD (dihydropyrimidine dehydrogenase): Dihydropyrimidine dehydrogenase deficiency (ORPHA:1675, occasional)
- PGM2L1 (phosphoglucomutase 2 like 1): neurodevelopmental disorder with hypotonia, dysmorphic facies, and skin abnormalities (OMIM:620191, 1/4)
- HRAS (HRas proto-oncogene, GTPase): Costello syndrome (OMIM:218040)
- BRAF (B-Raf proto-oncogene, serine/threonine kinase): cardiofaciocutaneous syndrome 1 (OMIM:115150, 6/16); Cardiofaciocutaneous syndrome (ORPHA:1340, frequent); Noonan syndrome 7 (OMIM:613706, 1/5)
- KRAS (KRas proto-oncogene, GTPase): cardiofaciocutaneous syndrome 1 (OMIM:115150, 6/16); Cardiofaciocutaneous syndrome (ORPHA:1340, frequent)
- AIP (AHR interacting HSP90 co-chaperone): Acromegaly (ORPHA:963, very frequent)
- GPR101 (G protein-coupled receptor 101): Acromegaly (ORPHA:963, very frequent)
- PRR12 (proline rich 12): neuroocular syndrome 1 (OMIM:619539, 1/3)
- TBL1XR1 (TBL1X/Y related 1): Pierpont syndrome (OMIM:602342, 6/6); Pierpont syndrome (ORPHA:487825, very frequent)
- HNRNPK (heterogeneous nuclear ribonucleoprotein K): Au-Kline syndrome (OMIM:616580)
- SPECC1L (sperm antigen with calponin homology and coiled-coil domains 1 like): Tessier number 4 facial cleft (OMIM:600251, occasional)
- SLC25A24 (solute carrier family 25 member 24): Fontaine progeroid syndrome (OMIM:612289)
- MAP2K2 (mitogen-activated protein kinase kinase 2): cardiofaciocutaneous syndrome 1 (OMIM:115150, 6/16); Cardiofaciocutaneous syndrome (ORPHA:1340, frequent)
- PIGA (phosphatidylinositol glycan anchor biosynthesis class A): multiple congenital anomalies-hypotonia-seizures syndrome 2 (OMIM:300868, 1/1)
- ASXL1 (ASXL transcriptional regulator 1): Bohring-Opitz syndrome (OMIM:605039, 4/7)
- OTUD5 (OTU deubiquitinase 5): multiple congenital anomalies-neurodevelopmental syndrome, X-linked (OMIM:301056, 1/10)
- ASXL3 (ASXL transcriptional regulator 3): Bainbridge-Ropers syndrome (OMIM:615485, 3/4)
- KCNN3 (potassium calcium-activated channel subfamily N member 3): Zimmermann-Laband syndrome (ORPHA:3473, very rare)
- MTX2 (metaxin 2): mandibuloacral dysplasia progeroid syndrome (OMIM:619127, 1/7)
- ATP6V1B2 (ATPase H+ transporting V1 subunit B2): Zimmermann-Laband syndrome (ORPHA:3473, very rare)
- RBM10 (RNA binding motif protein 10): TARP syndrome (OMIM:311900)
- ZFX (zinc finger protein X-linked): intellectual developmental disorder, X-linked, syndromic 37 (OMIM:301118, 1/18)
- LTBP1 (latent transforming growth factor beta binding protein 1): cutis laxa, autosomal recessive, type 2E (OMIM:619451, 7/8)
- MAP2K1 (mitogen-activated protein kinase kinase 1): cardiofaciocutaneous syndrome 1 (OMIM:115150, 6/16); Cardiofaciocutaneous syndrome (ORPHA:1340, frequent)
- CDK10 (cyclin dependent kinase 10): Al Kaissi syndrome (OMIM:617694, 4/9)
- SHOC2 (SHOC2 leucine rich repeat scaffold protein): Noonan syndrome-like disorder with loose anagen hair 1 (OMIM:607721, occasional)
- ASXL2 (ASXL transcriptional regulator 2): Shashi-Pena syndrome (OMIM:617190, 3/6)
- RNU4-2 (RNA, U4 small nuclear 2): neurodevelopmental disorder with hypotonia, brain anomalies, distinctive facies, and absent language (OMIM:620851, 1/49)
- SPRED2 (sprouty related EVH1 domain containing 2): Noonan syndrome 14 (OMIM:619745, 2/4)

Genes in whose patients this phenotype was looked for and not seen (1):
- KRAS : Noonan syndrome 3 (OMIM:609942, 0/7)
